Gene list: impaired branching involved in ureteric bud morphogenesis
Species: Mus musculus (genes given as human orthologs)
Database: Harmonizome dataset MPO Gene-Phenotype Associations
Description: partial or complete failure of the ureteric bud to repeatedly divide into lobules during development of the kidney (Mammalian Phenotype Ontology, MP_0004936)
Link: http://www.informatics.jax.org/searches/Phat.cgi?id=MP:0004936
Set type: phenotype
Association: gene-phenotype associations from phenotyping studies of knockout mice
Measurement: association by various assays depending on phenotype

Genes (37):
- ATMIN (ATM interactor)
- BAG6 (BAG cochaperone 6)
- BCL2 (BCL2 apoptosis regulator)
- CDH4 (cadherin 4)
- CTNNBIP1 (catenin beta interacting protein 1)
- DCHS1 (dachsous cadherin-related 1)
- DLG1 (discs large MAGUK scaffold protein 1)
- EMX2 (empty spiracles homeobox 2)
- FAT4 (FAT atypical cadherin 4)
- FGF7 (fibroblast growth factor 7)
- FGFRL1 (fibroblast growth factor receptor like 1)
- FOXD1 (forkhead box D1)
- FRAS1 (Fraser extracellular matrix complex subunit 1)
- GDF11 (growth differentiation factor 11)
- GDNF (glial cell derived neurotrophic factor)
- GFRA1 (GDNF family receptor alpha 1)
- GPC3 (glypican 3)
- GREM1 (gremlin 1, DAN family BMP antagonist)
- HS2ST1 (heparan sulfate 2-O-sulfotransferase 1)
- ILK (integrin linked kinase)
- ITGA8 (integrin subunit alpha 8)
- KIF26B (kinesin family member 26B)
- LAMA5 (laminin subunit alpha 5)
- LGR4 (leucine rich repeat containing G protein-coupled receptor 4)
- LRP4 (LDL receptor related protein 4)
- MMP14 (matrix metallopeptidase 14)
- NOTCH2 (notch receptor 2)
- NPNT (nephronectin)
- PARVA (parvin alpha)
- PAX2 (paired box 2)
- PBX1 (PBX homeobox 1)
- RET (ret proto-oncogene)
- SALL1 (spalt like transcription factor 1)
- SIX2 (SIX homeobox 2)
- TCF21 (transcription factor 21)
- WNT11 (Wnt family member 11)
- WNT9B (Wnt family member 9B)
